Organism: Salmonella enterica Typhimurium LT2
Source: iModulonDB, dataset core
Method: independent component analysis of an RNA expression compendium
Expression variance explained: 0.48%

Member genes:
- cspB (STM1996): putative cold-shock protein [Transcription]
- cspA (STM3649): major cold shock protein 7.4 [Transcription]

iModulon: csp-1 iModulon
Category: Uncharacterized
